Set: Ras protein signal transduction (GO:0007265)
Species: Drosophila melanogaster
Database: FlyEnrichr library GO Biological Process GeneRIF
Set type: genes linked to the term through PubMed papers that mention both

Genes (17):
- aPKC (atypical protein kinase C)
- cno (canoe)
- crb (crumbs)
- Egfr (Epidermal growth factor receptor)
- foxo (forkhead box, sub-group O)
- Graf (GTPase regulator associated with FAK)
- Icmt (Isoprenylcysteine carboxyl methyltransferase)
- l(2)gl (lethal (2) giant larvae)
- Lkb1 (Lkb1 kinase)
- N (Notch)
- Rab7 (Rab7)
- Rab8 (Rab8)
- Ras85D (Ras oncogene at 85D)
- RyR (Ryanodine receptor)
- scrib (scribble)
- mTor (mechanistic Target of rapamycin)
- TrpA1 (Transient receptor potential cation channel A1)
